# Metaphyseal Dysplasia without Hypotrichosis

Organism: Homo sapiens
Source: Rat Genome Database disease ontology annotations
Evidence codes: EXP inferred from experiment; IAGP association of genotype and phenotype

Genes annotated directly (1):
- RMRP (RNA component of mitochondrial RNA processing endoribonuclease): EXP from CTD; IAGP from OMIM; IAGP from ClinVar PMID:11207361; 4 more

Identifier: DOID:9007249
Synonyms: Cartilage-Hair Hypoplasia-Like Skeletal Dysplasia without Hypotrichosis or Immunodeficiency; Cartilage-Hair Hypoplasia Variant, Skeletal Manifestations Only; CHHV; MDWH
Parent terms: is a metaphyseal dysplasia
